Disease: spastic diplegia
Species: Homo sapiens
Database: Rat Genome Database disease ontology annotations
Description: A spastic cerebral palsy that affects lower extremities resulting in tight leg and hip muscles. The legs cross at the knees, making it difficult to walk.
Identifier: DOID:10965
Synonyms: cerebral spastic infantile paralysis; infantile diplegic cerebral palsy; infantile spastic cerebral palsy; Little's disease; Littles disease; spastic diplegias
Parent terms: is a spastic cerebral palsy
Evidence codes: IAGP association of genotype and phenotype

Genes annotated directly (29):
- TUBB4A (tubulin beta 4A class IVa): IAGP from ClinVar PMID:24526230
- KMT2B (lysine methyltransferase 2B): IAGP from ClinVar PMID:25741868
- F2 (coagulation factor II, thrombin): IAGP from ClinVar PMID:20301327
- POLR3B (RNA polymerase III subunit B): IAGP from ClinVar PMID:25339210
- KCNJ10 (potassium inwardly rectifying channel subfamily J member 10): IAGP from ClinVar PMID:32581362
- SNAPC4 (small nuclear RNA activating complex polypeptide 4): IAGP from ClinVar PMID:36965478
- CFTR (CF transmembrane conductance regulator): IAGP from ClinVar PMID:11186891
- HECW2 (HECT, C2 and WW domain containing E3 ubiquitin protein ligase 2): IAGP from ClinVar PMID:23545411
- IFIH1 (interferon induced with helicase C domain 1): IAGP from ClinVar PMID:25741868
- PTPN11 (protein tyrosine phosphatase non-receptor type 11): IAGP from ClinVar PMID:11704759
- EEF1A2 (eukaryotic translation elongation factor 1 alpha 2): IAGP from ClinVar PMID:25741868
- DES (desmin): IAGP from ClinVar PMID:17325244
- AP4M1 (adaptor related protein complex 4 subunit mu 1): IAGP from ClinVar PMID:17576681
- GJA1 (gap junction protein alpha 1): IAGP from ClinVar PMID:28492532
- DOK7 (docking protein 7): IAGP from ClinVar; IAGP from ClinVar PMID:25741868
- CLCN1 (chloride voltage-gated channel 1): IAGP from ClinVar PMID:10430417
- F8 (coagulation factor VIII): IAGP from ClinVar PMID:25741868
- EHMT1 (euchromatic histone lysine methyltransferase 1): IAGP from ClinVar PMID:25741868
- STX1B (syntaxin 1B): IAGP from ClinVar PMID:25741868
- RNASEH2B (ribonuclease H2 subunit B): IAGP from ClinVar PMID:16845400
- ALS2 (alsin Rho guanine nucleotide exchange factor ALS2): IAGP from ClinVar PMID:11586298
- TANGO2 (transport and golgi organization 2 homolog): IAGP from ClinVar PMID:26805781
- SBDS (SBDS ribosome maturation factor): IAGP from ClinVar PMID:12496757
- AP5Z1 (adaptor related protein complex 5 subunit zeta 1): IAGP from ClinVar PMID:25741868
- UMPS (uridine monophosphate synthetase): IAGP from ClinVar PMID:25741868
- KCNV2 (potassium voltage-gated channel modifier subfamily V member 2): IAGP from ClinVar PMID:17896311
- CTNNB1 (catenin beta 1): IAGP from ClinVar PMID:24668549
- SLC2A1 (solute carrier family 2 member 1): IAGP from ClinVar PMID:21832227; IAGP from ClinVar PMID:25741868
- CYP2U1 (cytochrome P450 family 2 subfamily U member 1): IAGP from ClinVar PMID:23176821

Genes annotated directly: IAGP from ClinVar (5):
- CAPN10 (calpain 10)
- SAMHD1 (SAM and HD domain containing deoxynucleoside triphosphate triphosphohydrolase 1)
- KPNA4 (karyopherin subunit alpha 4)
- KMT2A (lysine methyltransferase 2A)
- ZDHHC15 (zDHHC palmitoyltransferase 15)
